# PMC5713364 F6

Organism: Homo sapiens
Source: Enrichr library PFOCR Pathways 2023
Set type: genes read from a pathway figure of a published paper
Resource: https://pfocr.wikipathways.org/

Genes (14):
ADAMTS12, AKAP12, BDKRB1, CREB5, GPC1, HSPG2, KCTD20, KLKB1, MAPK1, NOTCH2, PLG, PPARG, RGS5, SESN3

Study: PMC5713364
